Organism: Homo sapiens
Source: Probes & Drugs

Targets (21):
- NPSR1 (neuropeptide S receptor 1): biochemical pActivity 5.0
- GMNN (geminin DNA replication inhibitor): biochemical pActivity 4.65
- CHRM1 (cholinergic receptor muscarinic 1): biochemical pActivity 7.95
- CNR2 (cannabinoid receptor 2): biochemical pActivity 7.86
- HIF1A (hypoxia inducible factor 1 subunit alpha): biochemical pActivity 4.6
- PMP22 (peripheral myelin protein 22): biochemical pActivity 4.32
- CNR1 (cannabinoid receptor 1): biochemical pActivity 6.42
- BLM (BLM RecQ like helicase): biochemical pActivity 4.9
- NFKB1 (nuclear factor kappa B subunit 1): biochemical pActivity 4.6
- CYP2C19 (cytochrome P450 family 2 subfamily C member 19): biochemical pActivity 5.4
- TSHR (thyroid stimulating hormone receptor): biochemical pActivity 4.4
- CYP1A2 (cytochrome P450 family 1 subfamily A member 2): biochemical pActivity 5.2
- PTPN11 (protein tyrosine phosphatase non-receptor type 11): biochemical pActivity 4.25
- HPGD (15-hydroxyprostaglandin dehydrogenase): biochemical pActivity 4.75
- LEF: biochemical pActivity 4.9
- ALOX15 (arachidonate 15-lipoxygenase): biochemical pActivity 4.4
- CYP3A4 (cytochrome P450 family 3 subfamily A member 4): biochemical pActivity 5.5
- NFO: biochemical pActivity 4.8
- LMNA (lamin A/C): biochemical pActivity 4.85
- MTOR (mechanistic target of rapamycin kinase): cellular pActivity 4.83
- THPO (thrombopoietin): biochemical pActivity 5.0

Compound: JWH-015
